Organism: Homo sapiens
Source: Rat Genome Database disease ontology annotations
Evidence codes: IAGP association of genotype and phenotype

Genes annotated directly (3):
- EYA1 (EYA transcriptional coactivator and phosphatase 1): IAGP from ClinVar; IAGP from OMIM; IAGP from ClinVar PMID:10464653; 11 more
- SCN5A (sodium voltage-gated channel alpha subunit 5): IAGP from ClinVar
- SIX1 (SIX homeobox 1): IAGP from ClinVar PMID:12843324

Disease: branchiootic syndrome 1
A branchiootic syndrome that has material basis in heterozygous mutation in the EYA1 gene on chromosome 8q13.
Identifier: DOID:0061209
Synonyms: BOS1; BO syndrome 1
Parent terms: is a autosomal dominant disease; is a branchiootic syndrome
